Organism: Saccharomyces cerevisiae
Source: TFLink, small-scale evidence

Targets (20):
- QCR8 (ubiquinol--cytochrome-c reductase subunit 8): array technology/partial DNA sequence identification by hybridization,chromatin immunoprecipitation array,northern blot [Yeastract]; PMID 20231876, 19346491, 15343339, 20385592, 24170807, 1317009
- MET30 (ubiquitin-binding SDF ubiquitin ligase complex subunit MET30): array technology/partial DNA sequence identification by hybridization,chromatin immunoprecipitation assay,electrophoretic mobility shift assay [GTRD,Yeastract]; PMID 24170807, 27924024, 10637232, 19346491
- PSK1 (serine/threonine protein kinase PSK1): array technology/partial DNA sequence identification by hybridization,chromatin immunoprecipitation array,chromatin immunoprecipitation assay,mobility shift [GTRD,Yeastract]; PMID 20231876, 19346491, 15343339, 27924024, 24170807, 30381292
- MET14 (adenylyl-sulfate kinase): array technology/partial DNA sequence identification by hybridization,chromatin immunoprecipitation array,chromatin immunoprecipitation assay,northern blot [GTRD,Yeastract]; PMID 7601277, 20231876, 19346491, 27924024, 24170807
- GAL2 (galactose permease GAL2): array technology/partial DNA sequence identification by hybridization,chromatin immunoprecipitation array,chromatin immunoprecipitation assay,footprinting [GTRD,Yeastract]; PMID 12399584, 20231876, 19346491, 15343339, 27924024, 24170807 and 1 more
- SNA3 (Sna3p): array technology/partial DNA sequence identification by hybridization,chromatin immunoprecipitation array,chromatin immunoprecipitation assay,reverse transcription pcr [GTRD,Yeastract]; PMID 20231876, 19346491, 23174187, 15343339, 20935143, 27924024 and 1 more
- HMO1 (Hmo1p): array technology/partial DNA sequence identification by hybridization,northern blot [Yeastract]; PMID 24170807, 20385592, 25407679
- PFK26 (6-phosphofructo-2-kinase): array technology/partial DNA sequence identification by hybridization,chromatin immunoprecipitation array,chromatin immunoprecipitation assay,fluorescence microscopy [GTRD,Yeastract]; PMID 26082499, 20231876, 19346491, 27924024, 24170807
- CIT2 (citrate (Si)-synthase CIT2): array technology/partial DNA sequence identification by hybridization,tag visualisation by enzyme assay [Yeastract]; PMID 20162531, 24170807, 19346491
- LAC1 (sphingosine N-acyltransferase LAC1): array technology/partial DNA sequence identification by hybridization,chromatin immunoprecipitation array,chromatin immunoprecipitation assay,mobility shift,tag visualisation by enzyme assay [GTRD,Yeastract]; PMID 12399584, 20231876, 19346491, 15343339, 27924024, 24170807 and 1 more
- MET17 (bifunctional cysteine synthase/O-acetylhomoserine aminocarboxypropyltransferase MET17): array technology/partial DNA sequence identification by hybridization,chromatin immunoprecipitation array,chromatin immunoprecipitation assay,northern blot,tag visualisation by enzyme assay [GTRD,Yeastract]; PMID 7601277, 20231876, 20392822, 19346491, 15343339, 7891681 and 5 more
- MET16 (phosphoadenylyl-sulfate reductase (thioredoxin)): array technology/partial DNA sequence identification by hybridization,chromatin immunoprecipitation array,chromatin immunoprecipitation assay,footprinting,northern blot [Yeastract]; PMID 7601277, 15066780, 20392822, 20231876, 19346491, 7891681 and 2 more
- MET28 (Met28p): array technology/partial DNA sequence identification by hybridization,chromatin immunoprecipitation array,chromatin immunoprecipitation assay,tag visualisation by enzyme assay [GTRD,Yeastract]; PMID 12399584, 19346491, 15343339, 27924024, 24170807, 9171357
- ATP3 (F1F0 ATP synthase subunit gamma): array technology/partial DNA sequence identification by hybridization,chromatin immunoprecipitation array,chromatin immunoprecipitation assay,mobility shift,tag visualisation by enzyme assay [GTRD,Yeastract]; PMID 20231876, 19346491, 15343339, 27924024, 24170807, 30381292
- CYT1 (ubiquinol--cytochrome-c reductase catalytic subunit CYT1): array technology/partial DNA sequence identification by hybridization,chromatin immunoprecipitation array,chromatin immunoprecipitation assay,tag visualisation by enzyme assay [GTRD,Yeastract]; PMID 20231876, 19346491, 15343339, 8710512, 27924024, 24170807
- MET10 (sulfite reductase subunit alpha): array technology/partial DNA sequence identification by hybridization,chromatin immunoprecipitation array,chromatin immunoprecipitation assay,northern blot [GTRD,Yeastract]; PMID 12399584, 7601277, 20231876, 19346491, 15343339, 16709784 and 2 more
- LAG1 (sphingosine N-acyltransferase LAG1): array technology/partial DNA sequence identification by hybridization,tag visualisation by enzyme assay [Yeastract]; PMID 24170807, 15302821, 30381292, 19346491
- GSH1 (glutamate--cysteine ligase): array technology/partial DNA sequence identification by hybridization,chromatin immunoprecipitation array,chromatin immunoprecipitation assay,tag visualisation by enzyme assay [GTRD,Yeastract]; PMID 20231876, 19346491, 15343339, 20385592, 10921921, 14514673 and 4 more
- PHO5 (acid phosphatase PHO5): array technology/partial DNA sequence identification by hybridization,chromatin immunoprecipitation assay,partial RNA sequence identification,tag visualisation by enzyme assay [Yeastract]; PMID 22182244, 19346491, 23636944, 20385592, 23558744, 24170807
- PDC6 (indolepyruvate decarboxylase 6): array technology/partial DNA sequence identification by hybridization,chromatin immunoprecipitation assay,electrophoretic mobility shift assay,quantitative reverse transcription pcr [Yeastract]; PMID 20392822, 24170807, 19346491

Transcription factor: CBF1 (Cbf1p)
